Organism: Homo sapiens
Source: Harmonizome
Phenotype-causing gene mutations of human phenotypes from disease knowledgebases

prolonged pr interval: GPD1L, KCNA5, NKX2-5
  Increased time for the PR interval (beginning of the P wave to the beginning of the QRS complex). (Human Phenotype Ontology, HP_0012248)
limited mobility of proximal interphalangeal joint: WFS1
marcus gunn pupil: SH3BP2
  Video description of how to test patients at: http://www.youtube.com/watch?v=HSYo7LhfV3A . (Human Phenotype Ontology, HP_0200057)
metaphyseal dappling: COL2A1
  The presence of spots or rounded patches of abnormally increased density of metaphyseal bone. (Human Phenotype Ontology, HP_0011860)
bronchiolitis: PLCG2, TAP1, TAP2, TAPBP
  A lung disease that is an inflammation of the bronchioles, the smallest air passages of the lungs. It is caused by viruses and bacteria. The disease has_symptom cough, has_symptom wheezing, has_symptom shortness of breath, has_symptom fever, has_symptom nasal flaring in infants and has_symptom bluish skin due to lack of oxygen. (Human Disease Ontology, DOID_2942)
ankyloblepharon: IRF6, RAX, RIPK4, TP63
  Partial fusion of the upper and lower eyelid margins by single or multiple bands of tissue. (Human Phenotype Ontology, HP_0009755)
speech apraxia: GRIN2A, SRPX2
  A type of apraxia that is characterized by difficulty or inability to execute speech movements because of problems with coordination and motor problems, leading to incorrect articulation. An increase of errors with increasing word and phrase length may occur. (Human Phenotype Ontology, HP_0011098)
oligospermia: CATSPER1, CNBP, POC1A
depigmented fundus: GPR143
lack of spontaneous play: NLGN4X
lumbar kyphoscoliosis: COL2A1
myxoid liposarcoma: DDIT3
  OMIM mapping confirmed by DO. [SN]. (Human Disease Ontology, DOID_5363)
sacral meningocele: MNX1, VANGL1
gm2-ganglioside accumulation: GM2A, HEXA
arachnoid hemangiomatosis: GNAQ
  The presence of multiple hemangiomas in the arachnoid. (Human Phenotype Ontology, HP_0012222)
schizencephaly: COL4A1, EPG5, WDR62
  The presence of a cleft in the cerebral cortex unilaterally or bilaterally, usually located in the frontal area. (Human Phenotype Ontology, HP_0010636)
trichorrhexis nodosa: ASL, MPLKIP, SKIC2, SKIC3
  Trichorrhexis nodosa is the formation of nodes along the hair shaft through which breakage readily occurs. It is thus a focal defect in the hair fiber that is characterized by thickening or weak points (nodes) that cause the hair to break off easily. The result is defective, abnormally fragile hair. (Human Phenotype Ontology, HP_0009886)
flaring of rib cage: B3GALT6, GALNS, GLB1, RMRP
  The presence of wide, concave anterior rib ends. (Human Phenotype Ontology, HP_0000904)
reduced protein s activity: DPM1, PROS1
limited knee flexion: FLNA, GPC6
male hypogonadism: LHB
  Decreased functionality of the male gonad, i.e., of the testis. (Human Phenotype Ontology, HP_0000026)
almond-shaped palpebral fissure: NDN, NSDHL, SNRPN, UBE2A
  A shape created by an acute downward arching of the upper eyelid and upward arching of the lower eyelid, toward the medial canthus, which gives the outline of the palpebral fissures the configuration of an almond. Thus, the maximum distance between the fissures is offset from, and medial to, the center point. (Human Phenotype Ontology, HP_0007874)
paroxysmal choreoathetosis: PNKD, PRRT2
  Episodes of choreoathetosis that can occur following triggers such as quick voluntary movements. (Human Phenotype Ontology, HP_0007098)
cataplexy: DNMT1, HCRT, MOG, NPC1, NPC2
  A sudden and transient episode of bilateral loss of muscle tone, often triggered by emotions. (Human Phenotype Ontology, HP_0002524)
craniopharyngioma: H19
thoracic platyspondyly: FLNB
  A flattened vertebral body shape with reduced distance beween the vertebral endplates affecting the thoracic spine. (Human Phenotype Ontology, HP_0004592)
pseudobulbar behavioral symptoms: ALS2
  Individuals with Pseudobulbar signs often also demonstrate abnormal behavioral symptoms such as inappropriate emotional outbursts of uncontrolled laughter or weeping etc. (Human Phenotype Ontology, HP_0002193)
4-hydroxyphenylpyruvic aciduria: HPD, TAT
  Increased concentration of pyruvic acid in the urine. (Human Phenotype Ontology, HP_0003161)
hyperpigmentation of the fundus: APC, CAPN5, ERCC8, JAG1
  Increased amount of pigmentation of the retina. (Human Phenotype Ontology, HP_0011512)
ureterocele: TP63
  OMIM mapping confirmed by DO. [LS]. (Human Disease Ontology, DOID_4022)

Collection: HPO Gene-Disease Associations
